Organism: Sus scrofa
Source: Gene Ontology annotations
Aspect: biological process
Evidence codes: IEA electronic annotation

Genes annotated directly (1):
- CTNNB1 (catenin beta 1): involved in, IEA

GO term: mesenchymal stem cell differentiation
The process in which a relatively unspecialized cell acquires specialized features of a mesenchymal stem cell. A mesenchymal stem cell is a cell that retains the ability to divide and proliferate throughout life to provide progenitor cells that can differentiate into specialized mesenchymal cells.
Identifier: GO:0072497
Parent terms: is a stem cell differentiation
